betulinic acid
Homo sapiens, Harmonizome dataset CTD Gene-Chemical Interactions

A pentacyclic triterpenoid that is lupane having a double bond at position 20(29) as well as 3beta-hydroxy and 28-carboxy substituents. It is found in the bark and other plant parts of several species of plants including Syzygium claviflorum. It exhibits anti-HIV, antimalarial, antineoplastic and anti-inflammatory properties. (Chemical Entities of Biological Interest Ontology, CHEBI_3087)

Link: http://ctdbase.org/detail.go?type=chem&acc=C002070
Set type: chemical
Association: gene-chemical associations by manual literature curation
Measurement: association by literature curation

Genes (22):
- ACTA2 (actin alpha 2, smooth muscle)
- AKT1 (AKT serine/threonine kinase 1)
- BAX (BCL2 associated X, apoptosis regulator)
- BIRC5 (baculoviral IAP repeat containing 5)
- CASP3 (caspase 3)
- CASP7 (caspase 7)
- CTSK (cathepsin K)
- EGFR (epidermal growth factor receptor)
- MAPK1 (mitogen-activated protein kinase 1)
- MAPK3 (mitogen-activated protein kinase 3)
- MMP2 (matrix metallopeptidase 2)
- MMP9 (matrix metallopeptidase 9)
- NFKBIA (NFKB inhibitor alpha)
- PTHLH (parathyroid hormone like hormone)
- RELA (RELA proto-oncogene, NF-kB subunit)
- SMAD3 (SMAD family member 3)
- TGFB1 (transforming growth factor beta 1)
- TIMP1 (TIMP metallopeptidase inhibitor 1)
- TIMP2 (TIMP metallopeptidase inhibitor 2)
- TNFSF11 (TNF superfamily member 11)
- TOP1 (DNA topoisomerase I)
- TOP2A (DNA topoisomerase II alpha)
